MYLK4 (myosin light chain kinase family member 4)
Homo sapiens, KEA3, STRING library

Content: functional partners from STRING

Associated proteins (680):
SYN3, RAB2A, STK38, ATP2A1, RAB2B, CALML3, MAP2K6, CIB3, A1BG-AS1, CLK4, ZNF311, MYH9, FMO5, ASB15, PAK4, SPOPL, DMC1, EFCAB7, NEXN, MYL4, CDC7, ARL5A, TPM2, SMYD3, NIM1K,
MAPK9, FOXC1, RASL12, CPA4, GAPDHS, KCNIP3, PKMYT1, CABP2, MLIP, RHOBTB3, CALN1, SND1, CPA3, LDB3, PRDX3, CDK1, SLC5A7, TDRD6, STK3, TUBB2A, MYOT, SGK3, KLHL40, KLHL30, VPS41,
CTDSP1, PDK1, PPEF2, ACTN3, RRAD, STAMBP, CLK1, NEK3, MPHOSPH9, LRRC8B, SYNRG, MOS, THBS4, ASB4, RND1, MYOM2, ARL6, PATE4, BLK, LCTL, FOXF2, COX8A, C19orf53, CFL2, TSSK6,
GSK3B, KCNIP4, ZFAND6, ARL4A, GAK, MAP2K2, RHEB, PPP3CC, SGK2, CHP1, SLC2A6, RHOBTB2, ITGB8, ACCS, PSMC3IP, RAP2C, VRK1, PSMC2, ARL13B, RCVRN, CSRP3, GGA1, SYN2, LYN, COL14A1,
ARL14, LRGUK, CALM1, RHOT1, EFCAB11, PPP1CB, PDP1, AIF1L, STK32A, MRPS18B, NRAS, RAP2A, MYOD1, SPINK5, PDPK1, MYOZ2, RAB4B, ARL16, TRIM16L, FBXW9, AIF1, MEF2A, RAB4A, IMMP2L, TPM1,
STK4, ADRB2, CKMT2, ARL5B, HIGD1A, CDK4, CFAP61, HSP90AB1, CSNK2A3, RHOC, PPP5C, SRPK3, TRIM54, TNNI2, CDK14, RAB14, IGFN1, CHEK1, NAV2, AAK1, WDR86, ACVR1B, ECSIT, YWHAH, CTDSPL,
CDK10, SPOP, MYOZ1, CLTCL1, CLTC, ELOVL2, HS2ST1, GMDS, GPN2, MUTYH, MAP3K8, SMYD1, COG3, CALB1, RAB39A, TSSK3, SERPINB9, RAC3, RHOBTB1, SMARCA2, PML, CABP4, CTDP1, SLC6A16, MAP2K1,
CSNK1D, BUB1B-PAK6, OTOGL, FMO2, CLEC11A, EEF1A2, PROCA1, FBXO40, RERG, MYOG, STRC, CIMIP2C, DMD, STK17B, TCAP, CDK5, KRAS, CDKL2, AURKB, SFN, GUCA1A, LDHA, MCUR1, RNF17, DUSP29,
CETN1, TPM4, MYF6, STK39, RAC2, MAPK8, CSNK2A2, TOPAZ1, PIN1, AMPD1, MEF2C, PPP1CA, LIMS1, FOXQ1, RND3, TUBA3E, PRKCE, CDC25B, PPP1CC, RAP1A, DNAJB9, GAPDH, STX8, SPRTN, LTBP2,
CAV3, PPP2CA, BTBD6, RASAL3, MYO1A, YWHAB, USP54, EFCAB3, TXLNB, ACTN1, TSSK1B, CDK2, SLC2A12, PPP3CB, MAPK14, RIPK3, MYH8, OSMR, FBXW7, RAD54L, RRAS2, AKT3, COL6A2, PPP3R1, MAP2K5,
AQP9, TNNI1, SLC2A8, NCS1, TXNIP, HCK, NUAK1, PRKACG, CAPN3, SPO11, FSD2, STK17A, EFCAB6, PRKACA, ARRDC4, MAPK13, SRC, PSMD3, ARRDC2, DIRAS1, RHBDL3, CALM3, IGSF3, MUS81, ARF6,
RALA, PPEF1, CDK18, RAC1, PAK3, PIM3, TUBA8, PTK7, IRAK4, CASQ2, TMOD1, RHOH, RHOT2, RRAS, CAT, SBK1, ARRDC5, CABP5, STAMBPL1, HSF2, TESC, OCM2, MRAS, DRC8, ANK2,
MSTN, YWHAG, ARL3, ACTN4, MAPK11, MYL3, REM2, OBSCN, STK26, PPP5D1P, STAC3, CABP1, SCGN, CTNNAL1, ARL1, MEF2B, RASD2, NEK7, MGST3, MYH7, CFL1, TRIP13, RAD54B, CLUH, COL12A1,
CKMT1B, PPP4C, SNRNP70, SHANK2, MYL2, PPP3CA, ARL15, PRKAA1, ARF5, RHOJ, CALML6, SMARCA4, CDC25C, HORMAD2, RHOQ, PLA2G4A, RAD50, RPS6KB1, RAP1B, SPATA21, DTYMK, CDKL4, SAMD14, HPCAL4, TSSK4,
BTBD1, MYH6, CALML4, MYL5, PPP3R2, PAK2, STX10, SYN1, MAPK3, RAB11A, RHOV, STK16, AURKC, PPP2CB, TPM3, MYL9, BTBD3, EFR3A, RAD51C, UFM1, CDK9, KY, SBK2, COL5A2, PLEC,
ARL8A, MYH1, NQO2, BAALC, ARL11, KIF5C, GUCA1C, NEO1, HPCA, CACNG1, NIFK, ATP2C1, MYL12B, MYL6B, HEG1, PIM1, MYL10, GMEB1, CDK15, NCALD, CTDSP2, RAB39B, ERAP2, HSFX1, MYL1,
RHEBL1, EPS15, RHOG, HACD2, TNNI3, RND2, AKT2, FBXO16, CHRND, PERM1, SSB, PPP1R3A, MYH10, LRRN3, ARRDC3, PTPN11, LRRC2, HSF1, GUCA1B, ECT2L, DNAJC27, ARF1, RAB11B, NEK2, TRIM23,
VSNL1, PRDX1, MAPK12, HMSD, RABL2B, GEM, TDRD1, GARIN2, RASL11A, HSFX2, CTDSPL2, PFKM, MYPN, RALB, MAGI3, AURKA, NFX1, CDYL, MYOM1, UNC45A, SPEG, EHBP1, TTN, ARRDC1, HMCN2,
NMRK2, MAP2K3, ARL17A, ATP2A2, BTBD17, KDELR2, TMED7, MANF, PHKG2, PAK5, FBXW10B, SYNPO2L, SPCS3, TDRD5, PIM2, PVALB, CALM2, STK11, RAD17, ATP2C2, LCK, CLXN, PAK1, RAB42, MAPK7,
KCNIP2, HSP90AA1, FYN, SEC14L5, MYL7, METTL21C, TSSK2, PDLIM7, SLC9C2, UNC45B, TPCN2, CTDNEP1, NUAK2, YIPF7, REM1, CLHC1, MAPK10, CMYA5, SLC2A10, CETN3, EFCAB8, MYOZ3, SGK1, RCAN1, MUC4,
RPS6KB2, STK32B, ADRB1, ARF4, CSNK1A1L, TRDN, STK32C, FBXW10, ARF3, TNNT3, EHBP1L1, ARL9, CDC42, STX6, CAMKK1, MEF2D, RHOF, SP3, TDRD7, CDKL1, CLDND1, PRDX4, HSPB3, ERAS, ECI2,
PDLIM3, ARL17B, MYLK, KLHL34, RAP2B, CIB2, ARL8B, RERGL, MAPK4, MYL11, HSF4, INSIG2, TNNT1, DUSP13B, NDUFA9, LMOD3, YWHAZ, EPS15L1, GRIN1, PRKAG3, NEK6, PRKX, RABL2A, SLC2A13, RHOB,
RHOU, KCNIP1, LGI1, PDP2, VWDE, CHP2, SERPINB6, OXSR1, FBXO24, FBXW8, MYL12A, SUPT20H, RIT1, ULK3, AKT1, ZNF385A, PHKG1, LTBP3, RAD1, MAPKAPK3, DSTN, CDC37, MS4A5, PSMC5, USP32,
TIMM50, MAPK1, PPP6C, MYH4, COL8A1, RIT2, HACD1, TNNC2, TEN1-CDK3, BEST3, FLNC, CDC26, PDIK1L, MYBPC3, YWHAE, EFCAB13, HORMAD1, SMPX, ACTN2, KLHL31, FBXW2, HYCC1, MYL6, ARL4D, CIB1,
RHOD, CABP7, TRAF7, CALML5, RAB25, FARS2, CDK3, CDK16, CALB2, ACCSL, MFSD2B, ATG12, HPCAL1, RAB12, HMGCR, CKMT1A, ARL5C, MC4R, ATR, CDK6, RASL11B, YIPF5, FRK, MSS51, PRKAA2,
CIB4, RASD1, RASL10B, LSMEM1, EEF1G, MAPK15, ZIC4, CSNK2A1, BTBD2, STK40, SGCZ, ANKRD1, MAPK6, RHOA, CPLANE2, CDK7, PRKACB, CETN2, UNC13C, TDRD15, CDC25A, UBLCP1, ATP2A3, HRAS, NPPA,
TRIM63, YWHAQ, NEB, CAMK2D, CHEK2, RASL10A, GART, CAMKK2, SRF, TMOD4, INAVA, ARL10, TNNC1, AQP7, STK24, OCM, SCHIP1, CDK17, PNMA8B, DIRAS2, STK25, C12orf75, MYLK2, GLUL, DIRAS3,
EFCAB9, MAP2K4, PRDX2, ARL4C, LARP4B
